Gene list: TG(18:0/18:3(9Z,12Z,15Z)/20:3n6)
Species: Homo sapiens
Database: Harmonizome dataset HMDB Metabolites of Enzymes
Link: http://www.hmdb.ca/metabolites/HMDB45304
Set type: metabolite
Association: protein-metabolite associations by manual literature curation
Measurement: association by literature curation

Genes (34):
- DGAT2 (diacylglycerol O-acyltransferase 2)
- CETP (cholesteryl ester transfer protein)
- DGAT1 (diacylglycerol O-acyltransferase 1)
- CPT1A (carnitine palmitoyltransferase 1A)
- MOGAT1 (monoacylglycerol O-acyltransferase 1)
- CD36 (CD36 molecule (CD36 blood group))
- LPL (lipoprotein lipase)
- APOC3 (apolipoprotein C3)
- LIPG (lipase G, endothelial type)
- LIPA (lipase A, lysosomal acid type)
- PNPLA3 (patatin like domain 3, 1-acylglycerol-3-phosphate O-acyltransferase)
- CEL (carboxyl ester lipase)
- PNLIPRP1 (pancreatic lipase related protein 1)
- P4HB (prolyl 4-hydroxylase subunit beta)
- LIPE (lipase E, hormone sensitive type)
- APOA5 (apolipoprotein A5)
- MTTP (microsomal triglyceride transfer protein)
- APOA4 (apolipoprotein A4)
- APOE (apolipoprotein E)
- LIPF (lipase F, gastric type)
- APOA1 (apolipoprotein A1)
- CES1 (carboxylesterase 1)
- SLC27A1 (solute carrier family 27 member 1)
- MOGAT2 (monoacylglycerol O-acyltransferase 2)
- CPT2 (carnitine palmitoyltransferase 2)
- PLB1 (phospholipase B1)
- LIPC (lipase C, hepatic type)
- MOGAT3 (monoacylglycerol O-acyltransferase 3)
- MGLL (monoglyceride lipase)
- CPT1B (carnitine palmitoyltransferase 1B)
- APOB (apolipoprotein B)
- PNLIP (pancreatic lipase)
- PNLIPRP2 (pancreatic lipase related protein 2 (gene/pseudogene))
- PNPLA4 (patatin like domain 4, phospholipase and triacylglycerol lipase)
